Organism: Candida albicans SC5314
Source: Gene Ontology annotations
Aspect: biological process
Evidence codes: IBA biological aspect of ancestor

Genes annotated directly (1):
- MSW1 (tryptophan--tRNA ligase): involved in, IBA

GO term: mitochondrial tryptophanyl-tRNA aminoacylation
The process of coupling tryptophan to tryptophanyl-tRNA in a mitochondrion, catalyzed by tryptophanyl-tRNA synthetase. In tRNA aminoacylation, the amino acid is first activated by linkage to AMP and then transferred to either the 2'- or the 3'-hydroxyl group of the 3'-adenosine residue of the tRNA.
Identifier: GO:0070183
Parent terms: is a tryptophanyl-tRNA aminoacylation; is a tRNA aminoacylation for mitochondrial protein translation
